microRNA set: endothelial tube morphogenesis (GO:0061154)
Species: Mus musculus
Database: miEAA, GO Annotations indirect mature

microRNAs (11):
mmu-let-7b-5p, mmu-miR-150-5p, mmu-miR-185-5p, mmu-miR-200a-3p, mmu-miR-203-5p, mmu-miR-324-3p, mmu-miR-434-3p, mmu-miR-654-3p, mmu-miR-680, mmu-miR-690, mmu-miR-9-5p
